Organism: Saccharomyces cerevisiae S288C
Source: Gene Ontology annotations
Aspect: cellular component
Evidence codes: IBA biological aspect of ancestor; IDA direct assay; NAS non-traceable author statement

Genes annotated directly (3):
- MDM20 (Mdm20p): part of, NAS PMID:10545125; IDA PMID:12783868; IBA
- NAT3 (peptide alpha-N-acetyltransferase complex B subunit NAT3): part of, NAS PMID:10545125; IDA PMID:12783868; IBA
- PBS2 (mitogen-activated protein kinase kinase PBS2): part of, IDA PMID:12783868

GO term: NatB complex
A conserved complex that catalyzes the transfer of an acetyl group to the N-terminal residue of a protein acceptor molecule that has a Met-Glu, Met-Asp, Met-Asn, or Met-Met N-terminus. In Saccharomyces the complex includes Nat3p and Mdm20p.
Identifier: GO:0031416
Synonyms: N-terminal acetyltransferase B complex
Parent terms: is a N-terminal protein acetyltransferase complex
